Organism: Mus musculus
Source: miEAA, GO Annotations indirect mature

microRNAs (24):
- mmu-miR-339-5p
- mmu-miR-493-3p
- mmu-miR-149-5p
- mmu-miR-3089-5p
- mmu-miR-1199-5p
- mmu-miR-466g
- mmu-miR-10a-5p
- mmu-miR-329-3p
- mmu-miR-665-3p
- mmu-miR-706
- mmu-miR-574-5p
- mmu-miR-760-3p
- mmu-miR-362-3p
- mmu-miR-376c-3p
- mmu-miR-3094-5p
- mmu-miR-139-5p
- mmu-miR-804
- mmu-miR-298-5p
- mmu-miR-5135
- mmu-miR-709
- mmu-miR-883a-5p
- mmu-miR-3082-5p
- mmu-miR-10b-5p
- mmu-miR-1195

microRNA set: lipoprotein localization to membrane (GO:0044873)
